Organism: Aspergillus nidulans FGSC A4
Source: Gene Ontology annotations
Aspect: cellular component
Evidence codes: IBA biological aspect of ancestor; IEA electronic annotation

Genes annotated directly (3):
- ANIA_04468 (mitochondrial 37S ribosomal protein uS13m): part of, IBA
- ANIA_05441 (40S ribosomal protein uS13): part of, IBA
- rsm10: part of, IBA

Genes annotated directly: part of, IEA (10):
ANIA_00843, ANIA_03413, ANIA_04087, ANIA_04251, ANIA_04730, ANIA_04803, ANIA_05997, rps0, rps23, S10a

Further genes annotated to more specific terms (42):
- ANIA_00142 (mitochondrial 37S ribosomal protein MRPS5)
- ANIA_00465 (40S ribosomal protein eS8)
- ANIA_00470 (mitochondrial 37S ribosomal protein uS7m)
- ANIA_00907
- ANIA_01954 (mitochondrial 37S ribosomal protein RSM24)
- ANIA_02238 (putative DnaJ domain protein Psi)
- ANIA_03173 (mitochondrial 37S ribosomal protein MRPS28)
- ANIA_03706 (40S ribosomal protein eS10)
- ANIA_03744 (mitochondrial 37S ribosomal protein mS29)
- ANIA_04073
- ANIA_04611 (mitochondrial 37S ribosomal protein uS14m)
- ANIA_04613 (tRNA methyltransferase RSM22)
- ANIA_04777
- ANIA_04794 (40S ribosomal protein eS4)
- ANIA_04916
- ANIA_05164 (mitochondrial 37S ribosomal protein uS4m)
- ANIA_05203 (mitochondrial 37S ribosomal protein uS8m)
- ANIA_05222 (40S ribosomal protein uS17)
- ANIA_05715
- ANIA_05960 (40S ribosomal protein uS11)
- ANIA_05978 (mitochondrial 37S ribosomal protein bS1m)
- ANIA_05979 (40S ribosomal eS17 domain-containing protein)
- ANIA_06039 (mitochondrial 37S ribosomal protein bS21m)
- ANIA_06564 (mitochondrial 37S ribosomal protein MRPS9)
- ANIA_06632 (40S ribosomal protein eS28)
- ANIA_06679
- ANIA_07449 (mitochondrial 37S ribosomal protein RSM18)
- ANIA_07699 (mitochondrial 37S ribosomal protein mS45)
- ANIA_07701 (mitochondrial 37S ribosomal protein MRPS16)
- ANIA_08072 (uncharacterized protein)
- ANIA_08705 (40S ribosomal protein eS30)
- ANIA_09097 (40S ribosomal protein eS24)
- ANIA_09468 (40S ribosomal protein uS9)
- ANIA_10091 (mitochondrial 37S ribosomal protein mS37)
- ANIA_10130 (40S ribosomal protein eS25)
- ANIA_10161 (mitochondrial 37S ribosomal protein bS6m)
- ANIA_11411 (40S ribosomal protein uS14)
- cpcB (guanine nucleotide-binding protein subunit beta)
- rps1
- rps19
- rps21 (40S ribosomal protein eS21)
- rsm25 (mitochondrial 37S ribosomal protein RSM25)

GO term: small ribosomal subunit
The smaller of the two subunits of a ribosome.
Identifier: GO:0015935
Synonyms: ribosomal small subunit
Parent terms: is a ribosomal subunit
Child terms with annotated genes: organellar small ribosomal subunit (21); cytosolic small ribosomal subunit (32)
